Organism: Arabidopsis thaliana
Source: Gene Ontology annotations
Aspect: molecular function
Evidence codes: IBA biological aspect of ancestor; IEA electronic annotation; TAS traceable author statement

Genes annotated directly (1):
- PUR4 (purine biosynthesis 4): enables, TAS PMID:18441219; IEA; IBA

GO term: phosphoribosylformylglycinamidine synthase activity
Catalysis of the reaction: N(2)-formyl-N(1)-(5-phospho-D-ribosyl)glycinamide + L-glutamine + ATP + H2O = 2-(formamido)-N(1)-(5-phospho-D-ribosyl)acetamidine + L-glutamate + ADP + 2 H+ + phosphate.
Identifier: GO:0004642
Parent terms: is a carbon-nitrogen ligase activity, with glutamine as amido-N-donor
